Relations of Homo sapiens FSHR in curated interaction databases, through Pathway Commons

FSHR interacts with ABCD4 (IntAct/BioGRID) [PMID 28514442, 33961781]; ABHD6 (IntAct/BioGRID) [PMID 28514442]; AKT2 (BioGRID/HPRD) [PMID 15070827]; APPL1 (BioGRID/HPRD) [PMID 15070827, 15196694]; APPL2 (BioGRID) [PMID 17030088]; ARR3 (HPRD) [PMID 12850288]; BMPR1A (IntAct/BioGRID) [PMID 28514442, 33961781]; C2CD2L (IntAct/BioGRID) [PMID 28514442, 33961781]; CANX (HPRD) [PMID 9528938]; CBX5 (BioGRID/HPRD) [PMID 15196694]; CGA (BIND/IntAct/DIP/BioGRID/HPRD) [PMID 12374801, 15662415, 17045735, 22802634]; DAD1 (IntAct/BioGRID) [PMID 28514442, 33961781]; DNAJC18 (IntAct/BioGRID) [PMID 28514442, 33961781]; EDA (IntAct/BioGRID) [PMID 28514442]; ENTREP3 (IntAct/BioGRID) [PMID 28514442, 33961781]; EZR (IntAct) [PMID 21849478]; FAM241B (IntAct/BioGRID) [PMID 28514442]; FOXO1 (BioGRID) [PMID 17030088]; FSHB (BIND/IntAct/DIP/HPRD) [PMID 10395410, 15662415, 17045735, 18199880, 22802634]; FZD8 (BioGRID) [PMID 33961781]; GJA1 (IntAct/BioGRID) [PMID 28514442]; GP1BB (IntAct/BioGRID) [PMID 28514442]; GRK2 (BioGRID/HPRD) [PMID 10379886]; GRK4 (BioGRID/HPRD) [PMID 10379886]; GRK6 (BioGRID/HPRD) [PMID 10379886].
FSHR interacts with MYO10 (IntAct) [PMID 21321230]; NAGPA (IntAct/BioGRID) [PMID 28514442, 33961781]; PDZD8 (IntAct/BioGRID) [PMID 28514442, 33961781]; PPP1R15B (IntAct/BioGRID) [PMID 28514442]; RPL5 (IntAct) [PMID 20434207]; RPS23 (IntAct) [PMID 20434207]; RPS27A (HPRD) [PMID 12960054]; S100A10 (BioGRID/HPRD) [PMID 15196694]; SLC12A7 (IntAct/BioGRID) [PMID 28514442]; SNX14 (IntAct/BioGRID) [PMID 28514442]; TOP1 (BioGRID/HPRD) [PMID 15196694]; TUG1 (BioGRID) [PMID 15196694]; UBA52 (HPRD) [PMID 12960054]; UBB (HPRD) [PMID 12960054]; UBC (HPRD) [PMID 12960054]; UNC5B (IntAct) [PMID 18469807]; UPK3BL1 (IntAct/BioGRID) [PMID 28514442, 33961781]; WNT1 (BioGRID) [PMID 15196694]; YIPF4 (IntAct/BioGRID) [PMID 28514442]; YWHAQ (IntAct/BioGRID/HPRD) [PMID 15196694, 20600589]; ZBTB16 (BioGRID/HPRD) [PMID 15196694].